Organism: Homo sapiens
Source: Enrichr library PFOCR Pathways 2023
Set type: genes read from a pathway figure of a published paper
Resource: https://pfocr.wikipathways.org/

Genes (29):
APC, BUB1, BUB3, CDC20, CDC25A, CDC25B, CDC6, CDH1, CDK1, CDK2, CDK7, E2F4, MCM3, MCM5, MCM6, MDM2, MYT1, ORC1, ORC2, ORC3, ORC5, ORC6, PCNA, RAD21, SKP2,
SMAD4, SMC3, STAG1, STAG2

Gene set: PMC3825669 F3
Study: PMC3825669
